HLA-A specific activating MHC class I receptor activity
Rattus norvegicus, Gene Ontology annotations

Combining with a MHC class I molecule of the HLA-A subclass to mediate signaling that activates a lymphocyte.

Identifier: GO:0030108
Parent terms: is a activating MHC class I receptor activity
Aspect: molecular function
Evidence codes: IEA electronic annotation; ISO sequence orthology; ISS sequence or structural similarity

Genes annotated directly (2):
- Ctsh (cathepsin H): enables, ISS; IEA; ISO
- Klrd1 (killer cell lectin like receptor D1): enables, ISO
